rno-miR-466b-3p
Rattus norvegicus, miRDB v6.0

Method: targets predicted by MirTarget, scored from 50 to 100; a score above 80 is most likely real

Predicted targets, score 80 to 90 (84):
- Mmd (monocyte to macrophage differentiation-associated)
- Atoh1 (atonal bHLH transcription factor 1)
- Tmprss2 (transmembrane serine protease 2)
- Nr3c2 (nuclear receptor subfamily 3, group C, member 2)
- Srp14 (signal recognition particle 14)
- Khdrbs2 (KH RNA binding domain containing, signal transduction associated 2)
- Elp2 (elongator acetyltransferase complex subunit 2)
- Usp45 (ubiquitin specific peptidase 45)
- Dnase2b (deoxyribonuclease 2 beta)
- Klf4 (KLF transcription factor 4)
- Ccnt2 (cyclin T2)
- Cyp2j10 (cytochrome P450, family 2, subfamily j, polypeptide 10)
- Slc38a2 (solute carrier family 38, member 2)
- Klf3 (KLF transcription factor 3)
- Naa50 (N(alpha)-acetyltransferase 50, NatE catalytic subunit)
- Smarca5 (SNF2 related chromatin remodeling ATPase 5)
- Nap1l3 (nucleosome assembly protein 1-like 3)
- Snx5 (sorting nexin 5)
- Sostdc1 (sclerostin domain containing 1)
- Psmc6 (proteasome 26S subunit, ATPase 6)
- Spz1 (spermatogenic leucine zipper 1)
- Lypd8l2 (LY6/PLAUR domain containing 8 like 2)
- Prkcb (protein kinase C, beta)
- Ppp1r9b (protein phosphatase 1, regulatory subunit 9B)
- Serf2 (small EDRK-rich factor 2)
- Katnbl1 (katanin regulatory subunit B1 like 1)
- Lmo4 (LIM domain only 4)
- Grm1 (glutamate metabotropic receptor 1)
- Exoc8 (exocyst complex component 8)
- Ahr (aryl hydrocarbon receptor)
- Uqcrc2 (ubiquinol cytochrome c reductase core protein 2)
- Son (SON DNA and RNA binding protein)
- Dsel (dermatan sulfate epimerase-like)
- Reg1a (regenerating family member 1 alpha)
- Chek1 (checkpoint kinase 1)
- Csnk1g3 (casein kinase 1, gamma 3)
- Fam168a (family with sequence similarity 168, member A)
- Daam1 (dishevelled associated activator of morphogenesis 1)
- Abhd10 (abhydrolase domain containing 10, depalmitoylase)
- Tmed5 (transmembrane p24 trafficking protein 5)
- Ylpm1 (YLP motif containing 1)
- Ahctf1 (AT hook containing transcription factor 1)
- C1h9orf85 (similar to human chromosome 9 open reading frame 85)
- Six6 (SIX homeobox 6)
- Rab9a (RAB9A, member RAS oncogene family)
- Synpr (synaptoporin)
- Tmem33 (transmembrane protein 33)
- Brms1l (BRMS1 like transcriptional repressor)
- Pde7a (phosphodiesterase 7A)
- Tent4a (terminal nucleotidyltransferase 4A)
- Cdh11 (cadherin 11)
- Snap29 (synaptosome associated protein 29)
- Dnajc19 (DnaJ heat shock protein family (Hsp40) member C19)
- Atp12a (ATPase H+/K+ transporting non-gastric alpha2 subunit)
- Tram1l1 (translocation associated membrane protein 1-like 1)
- Cetn3 (centrin 3)
- Trim42 (tripartite motif-containing 42)
- Ppat (phosphoribosyl pyrophosphate amidotransferase)
- Runx1t1 (RUNX1 partner transcriptional co-repressor 1)
- Atxn7l3b (ataxin 7-like 3B)
- Tax1bp1 (Tax1 binding protein 1)
- Itpr1 (inositol 1,4,5-trisphosphate receptor, type 1)
- Rassf1 (Ras association domain family member 1)
- Svs3b (seminal vesicle secretory protein 3B)
- Kif23 (kinesin family member 23)
- Acsl3 (acyl-CoA synthetase long-chain family member 3)
- Senp7 (SUMO specific peptidase 7)
- Hcrtr2 (hypocretin receptor 2)
- Acsl4 (acyl-CoA synthetase long-chain family member 4)
- Kctd4 (potassium channel tetramerization domain containing 4)
- Stag2 (STAG2 cohesin complex component)
- Jag1 (jagged canonical Notch ligand 1)
- Klf15 (KLF transcription factor 15)
- Klf6 (KLF transcription factor 6)
- Mllt11 (MLLT11, transcription factor 7 cofactor)
- Ccdc82 (coiled-coil domain containing 82)
- Six4 (SIX homeobox 4)
- Ppp1r21 (protein phosphatase 1, regulatory subunit 21)
- Drd1 (dopamine receptor D1)
- Cltc (clathrin heavy chain)
- Crebrf (CREB3 regulatory factor)
- Api5 (apoptosis inhibitor 5)
- Hivep1 (HIVEP zinc finger 1)
- Gulp1 (GULP PTB domain containing engulfment adaptor 1)

Predicted targets, score 90 to 100 (60):
Aass Abi2 Actg1 Ahcyl2 Aicda Apool Arpc5l Bcl6 Birc6 Bmf Cask Ccdc12 Ccdc169 Chmp4c Cnr1 Crem Ddx55 Fam91a1 Gpcpd1 Gtf2b Gtse1 Gucy1b1 Homer1 Hsd17b12 Igf1
Jun Kat6a Kif1b Lats1 Lemd3 Lrrtm2 Map3k4 Map4k3 Mims1 Mis18a Mtmr3 Ncoa1 Nrg1 Nup58 Nxt2 Peak1 Plk4 Prkcd Rab11a Rbm41 Ripk1 Sdc2 Setd5 Snx27 Spryd3
Srpk2 Tslig2 Tspan2 Ubap2 Ube3a Upp2 Wdr43 Zdhhc21 Zeb1 Zfp503

Transcript models since retired from RefSeq, score 80 or more (1):
NM_001024787
